Transcription factor: THAP1 (THAP domain containing 1)
Species: Homo sapiens
Database: ChEA3, ReMap ChIP-seq library
Content: genes near the strongest ChIP-seq peaks of the factor, merged over experiments

Putative targets (1446):
QRFP FIBCD1 RSPH14 RAB36 AIF1L LAMC3 RN7SL263P GP1BB TBX1 BCR SEPTIN5 PPM1F CCDC188 ZDHHC8 MIR4761 SNORA77B GNAZ FAM78A TRMT2A IGLC7 RANBP1 IGLJ7 MIR6816 LZTR1 IGLJ6
MIDN CIRBP MIR130B MIR301B PUSL1 IGLJ5 ACAP3 MIR6726 PPIL2 SDF2L1 CCDC116 THAP7-AS1 ATP5F1D MIR6727 THAP7 YDJC CIRBP-AS1 AIFM3 NUP214 LINC00896 IGLJ4 TXNRD2 COMT ARVCF TANGO2
FAM174C CBARP RNU6-881P SCARF2 IER2 RNF223 STX10 SAMD11 P2RX6 AGRN IGLC3 R3HDM4 C19orf25 MIR1286 GSC2 IGLJ3 KISS1R LINC01637 SCNN1D ISG15 HES4 REEP6 PCSK4 ESS2 INTS11
RNU6-225P CPTP ALYREF ANAPC11 RNU6-9 MED16 LINC01311 NPB MIR4740 TMUB1 FASTK ARHGDIA TOP3B ARID3A AGAP3 IGLC2 BAHCC1 LINC01786 WDR24 JMJD8 STUB1 EFNA2 PNPLA2 FBXL16 UBE2J2
RPLP2 PIDD1 SNORA52 CRACR2B PLPP7 RN7SL280P IGLJ2 RHBDL1 NOC2L SLC25A1 CD151 RTN4R JUNB KLHL17 MIR5684 PCYT2 P4HB TAS1R3 GFER NOXO1 METRN FASN SYNGR3 RHOT2 MIR661
PLEKHN1 MIR185 PRDX2 ANTKMT SLC25A22 GZMM TSSK2 PERM1 PANO1 SIRT7 YPEL1 PRRT2 IGLC1 PAGR1 MAFG MILIP POLR2L NACC1 HAGHL CCDC78 TSPAN4 RNASEH2A MAZ APC2 TRMT1
GNB1L RTL10 TTLL10 CDC34 IGLJ1 TNFRSF18 NAPRT TTLL10-AS1 CDK5 LMNTD2 RASSF7 BSG SKI ATP6V0C MIR1306 TBL3 SLC4A2 MIR3618 MVP MIR210HG MIR210 MROH6 MIR429 PRAME MIR200A
TIGD5 DGCR2 MIR200B TNFRSF4 CFD GRIN3B BEST2 EEF1D AZU1 PLPPR3 FAAP20 TNFRSF25 PIEZO1 SLC7A4 MIR6808 LINC01962 AMDHD2 RNF151 GATA5 ADAMTSL5 PYCR1 PRTN3 MIR649 DGCR8 ASIC3
TMEM259 RNU6-2 PPP1R14B SNORA78 PHF13 CEND1 PLCB3 PHRF1 SNHG9 RPS15 RPS2 ELANE ZNF598 NPW RNF126 MIR126 KLHL21 BAIAP3 SDF4 B3GALT6 CIAO3 TBC1D24 SNORA64 TPRN WDR90
FKBP2 TMEM203 NDOR1 SNORA10 TACC3 TMEM129 LRRC56 C1QTNF12 HRAS MYADML2 EGFL7 PRR7-AS1 MIR3187 MIR1199 MKNK2 TRIM7 IRF2BP1 CNN2 CYBA RN7SL219P PRR7 IGLL5 MISP3 DUS1L MVD
SNAI3-AS1 WDR18 FGF22 CBX8 PRR35 ATG9B PIGQ NHLRC4 NDUFB10 MIR5189 GIPC3 C19orf67 NOS3 AGPAT2 DNM1 PSMD8 MFSD12 NTN3 CIZ1 ANO8 SSBP4 RNF208 GTPBP3 MIR5571 HCN2
GPR137 MIR6879 ABCB8 ARL2-SNX15 ARL2 RPL3L HMG20B TSR3 GNPTG SLBP H2AX SPATA2L MAST1 MIR4745 DGCR6L SSNA1 ANAPC2 GET3 ZBTB7A CYSRT1 PSD POLRMT NOTUM TMEM184A PYCR3
VEGFB BTBD2 MIR4674 MIR6875 NALT1 GSDMD NOTCH1 LRRC74B FBXL15 TRIP6 FNDC10 RTBDN MORN1 RER1 UCKL1 RNF224 MCRIP2 VPS9D1-AS1 ZNF276 VPS9D1 TRIR SAMD1 METTL26 FSTL3 CYTH2
SRRT PLEC GGN TONSL GPX4 DBN1 SPRED3 MIR183 UCKL1-AS1 SNX15 MIR96 POLR2E PRRX2-AS1 C2CD2L SLC34A3 MIR3188 UFSP1 JUND ZFTRAF1 KIFC2 NPDC1 PPFIA3 SLC35B2 PLK5 MIR4647
DNAJC4 C19orf73 TONSL-AS1 CDT1 SLC33A2 CYC1 FUT7 ENTPD2 PTBP1 GATD1 ZNF512B KLF16 LCN12 RAB40C ABHD8 BBC3 TPRG1L DDA1 NR2F6 TMEM210 MIR6893 FLNC OGFR FGFRL1 OGFR-AS1
LRRC26 PUS1 MIR3621 PPP1R27 TRIM41 MIR3176 UBE2I TRIM28 KIF22 MIR4638 FOXH1 MAF1 RN7SL525P PRKCZ-AS1 ABCA2 SNAI3 WFIKKN1 LYL1 THAP3 MEGF6 MAFK MIR182 NFKBIE RECQL4 LRRC14
TNFRSF14 PPP1R16A GPT TRPT1 MSLN DOHH FAM89B NUDT22 ABCA7 KLF1 SLC12A9-AS1 ZNF74 MCRIP1 DEAF1 LINC02908 MIR647 PSMG3-AS1 FOXA3 TUBB4B KCNH2 CUEDC2 LINC02692 HES5 DVL1 LIN7B
MIR1914 HPCA ZNRD2 ZNRD2-DT EHBP1L1 IL17C TNFRSF14-AS1 HMBS TRMT112 PRDX5 LCN15 MIR3190 SMIM24 SYMPK MRGBP ESRRA MIB2 MIR6807 ANKRD13B GPAA1 FZR1 DNASE2 VPS28 MIR6768 ISYNA1
CEMP1 C8G ZFPM1 HOOK2 DRC4 ZBTB45 HSP90AB1 PSMG3 RPUSD1 CHTF18 DBNDD1 MIR6794 BAIAP2-DT BAIAP2 IGLV3-1 MRPL12 PANK4 WDR97 GCDH NCLN LETM1 RN7SL168P LCN8 CCDC9 DPAGT1
DIPK1B FBXW5 REXO1 MSLNL ACHE MIR3178 METRNL TMEM151B SHARPIN BAD SOCS1 RPS6KB2 NKD2 MIR662 MYPOP GIT1 PTGDS ZNF48 CHMP2A IQCN GNB2 RPS6KB2-AS1 MBD3 PTPRCAP MIR6786
NHERF2 ABHD17A RN7SL477P GFUS SEPTIN1 MEX3D HSF1 GIGYF1 ACTG1 FSCN2 PALM3 BOP1 MIR6847 TMEM250 CATSPERZ TFAP4 CASKIN1 LCN6 MIR6722 LCN10 TMEM54 LINC01977 LMF1 SOX8 MIR146B
RMI2 TNPO2 BBLN GNG13 CBX2 LRRC24 SNAPC2 CLDN15 TPGS1 SNHG7 EXOSC4 SSPOP TEDC2 IGLV3-10 SLC26A1 MIR6782 SLC25A10 COL9A3 SNORA17A GAS8-AS1 UBE2M LRRC25 MIR5587 MZF1-AS1 KCNK4
ZNF467 TGFBR3L PPP1CA ABHD16B ZNF213-AS1 CCDC106 DLL4 PRR25 TMEM80 CORO1B SAPCD2 TRAF7 DAZAP1 NSD2 PFKL RGS11 SETD1A SNHG19 C8orf82 COL6A1 RGL2 PDIA2 ASPSCR1 CDC42BPG SNORD60
CCDC88B APRT MAP3K6 GRIN1 U2AF2 TPD52L2 ARL16 RFNG DPH2 CIMIP2A PEX10 PITPNM1 MIR7155 RNF166 ARHGAP45 FAAP100 CTU2 EPS8L2 HGS SAC3D1 CPNE7 ATXN7L3 KCNJ14 FLNC-AS1 STMN3
RTEL1 SMIM1 ATP6V1F RGS19 OPRL1 MIR6813 JSRP1 LINC01451 UBTF CLDN5 OAZ1 BABAM1 CNIH2 ERF RTEL1-TNFRSF6B TEKTIP1 IGLV3-9 SLC39A4 ATP6V0B GPS1 LCNL1 LTBP3 RAB3A PER1 MSRB1
ZNF581 LINC02166 SEMA6B SSU72 ZNF580 FCN3 MIR6752 DNLZ COL18A1-AS2 CDK2AP2 CARNS1 CDC45 MLST8 UFD1 CIC NELFB ORAI3 CPSF1 CDH15 ABHD15 HNRNPF CCDC27 STPG3-AS1 ARHGDIG IGLV2-11
PDE4A CDC37 IGLV2-8 MIR650 MAP2K7 STPG3 SLC22A31 TOR4A HOMER3-AS1 TBXA2R HES1 ZNF213 AIP MIR4688 MDK TMEM141 MIR6848 MIR6834 RN7SKP175 C20orf181 COL18A1 DGAT1 USP41P TSLIG3C MGAT4B
CACTIN-AS1 GFOD3P PRCC EPOR EP400 WDR46 PFDN6 STIP1 CTXN1 OCEL1 SQSTM1 NACC2 VAMP2 SAMD10 LKAAEAR1 LINC01971 MRPL24 TUBB3 HOMER3 COQ4 LINC01569 EPHB4 TRUB2 TRADD FBXL8
RAB1B RHOC MIR4252 ZC3H3 TMEM134 HSF4 BATF2 IDUA FBXL18 CFAP410 DGKQ MYL11 IGLV4-3 CABP4 RHPN1 SLC12A9 GPR152 TP53I13 GRIN2C PEAK3 RHPN1-AS1 B4GALT2 MIR589 MIR6873 BRICD5
CCDC57 MACROD1 MIR6787 MIR5188 UBC TBC1D10B MIR4722 CCDC183 TALDO1 HSPA1A DBP HR KCNK7 HSPA1L PTP4A3 YIF1A TBC1D10C UQCR11 SCRT1 TLE2 PRPF6 DDX49 NOL3 CSNK1G2-AS1 COPE
MPV17L2 THBS3 CLDN6 LSM2 MTX1 MRI1 GLI4 RAC3 LRRC8E ENTPD8 MIR6849 TOR2A DYNLT4 PLK3 SLC16A3 MIR1234 CDK9 NUDT18 MIR3960 LINC01836 LINGO3 C19orf53 THOC6 MRPL34 TLCD1
HRH3 ESPN NANOS3 PDPK1 GAMT PGP HES2 MC1R ICAM5 HCFC1R1 FGFR3 MIR6883 SERPIND1 SWSAP1 DCXR NRARP SLC27A4 UAP1L1 RNA5SP463 MIR4673 LINC01970 FNDC5 BTBD19 NEK8 CERS1
TNFRSF12A PLOD3 ZSWIM8-AS1 CD164L2 TCF3 GDF1 NDST2 PAXX ZMYND19 TMEM151A ZNHIT1 FIS1 TOR1A NARF MRPL20 HSPA1B TRIM11 ZNF784 MIR6088 PDLIM7 UBAC1 ARRDC1 TMEM52 RN7SL657P LINC00163
SH2D3C S1PR4 CAPN15 CENPX LRRC45 PRSS57 CLIC3 CHRM4 LINC00235 VARS1 SNORD4B HRC LINC02138 SNORD42A B3GNT9 SNORD3J CD7 PTRH1 GBA1 MIR1909 RNU6-1238P LINC00165 PTOV1-AS2 CCDC85B ELOB
SLC6A18 PTK6 TBC1D17 MIR1181 SNORD4A EPN1 FERMT3 RPL18 CAMTA1-DT FIBP CEBPB-AS1 SPHK2 GSK3A SLC39A13 PLEKHG5 USP20 CAMTA1 PKMYT1 GPSM1 SLC27A5 COL18A1-AS1 CCNL2 ZBTB46 TMC6 IL40
RHBDF2 TLE5 CSNK1G2 SNHG32 ADAP1 C9orf78 ZBTB16 GREP1 VGF MINCR TMC8 MRPS2 LCN2 COASY IPO13 PNKP COMP ICAM4 NOXA1 AKT1S1 EXD3 PPM1J MIR4321 CARD9 SNORD48
PPP1R12C RN7SL215P POLR2I ATP8B3 ANKLE1 LTBP4 CEP131 TCEA2 CEBPB PPDPF MAP3K11 SLX9 PIERCE1 SOX18 SNORD42B BORCS6 TEAD3 CLDN9 LINC01547 RPS19BP1 TBCB ZNF764 RELL2 KLC2 TMEM107
HDAC3 PCNX3 ZBTB48 MIR7114 USHBP1 MIR92B IGLV2-33 ACTL6B ATF4 CARMIL2 AMH MXRA8 ZNF747 DMWD FBXO44 CYBC1 GRINA OSBPL2 CALML6 MIR4749 HNRNPL SYTL1 MLX SNORD118 FBXO2
GOLGA2 RPL23A ZFP36 PDE4C SYCE2 FPGS USF2 REEP4 MEN1 POP7 MIR939 EPHA2 TAPBP MIR23A DMPK RNU5E-6P RN7SL750P CACNA1H ABHD14B ACY1 SNORD52 TNP2 GLIS2 TM7SF2 CATSPERQ
MIR27A PRCD RNU6-927P SWI5 RTN2 DIRAS1 ZNF771 SLC52A2 RAB34 MIR24-2 ACD CBFA2T3 CATSPERH VPS51 TP73 PARD6A MIR4530 PTOV1-AS1 MAFA-AS1 MIR5695 SACK1E FBXL6 MIR4726 TMEM278 MIR1229
ANKRD65 WRAP73 LINC01089 RHOF SETD1B FBXO6 LRG1 ADSS1 CSNK1D MZF1 PIM3 DOT1L BRMS1 RPS6KA1 B4GAT1 LINC01342 MIR6742 PTOV1 AP3D1 MIR4653 MUC1 MMP23B CISD3 DPH7 ZGLP1
CCDC24 ZFPL1 CDCA5 HDAC11-AS1 ACOT7 RN7SL574P B3GALT4 RABL6 MNT FOSB HDAC11 SNORD68 ZNF688 FAM32A ELAVL3 EFNA3 DPP7 NPAS1 CDK10 SURF1 SURF2 MIR671 ISG20L2 CTSW TRIM72
PPM1N SCAMP4 CA11 RBM38 CARD19 PLCD3 HSD17B1 RNA5SP440 PRR36 ADAT3 FDX2 TRPM4 ZNF593 MRPS34 MIR6821 EME2 FDXR EFNA4 METTL25B SRL DUS3L PRSS33 ABHD14A-ACY1 CCDC183-AS1 AIRE
ACBD4 ERCC1 PER3 ZNF865 NARF-AS1 GRWD1 C1orf232 MXD4 POU3F1 RPL13 SRRM2-AS1 PSMA7 C21orf58 NME3 NUBP2 ZNF696 CHMP6 OVOL3 PCNT SS18L1 IGFALS SPSB3 SRRM2 SBNO2 NARF-IT1
LINC00205 SEC16A MIR4800 MAP4K2 C9orf163 IGLV3-12 POFUT2 ZNF205 MIR636 PSMC3 NOL4L ADCK5 MFSD11 LINC00315 PLEKHG2 LINC01770 RIN1 PCBP4 STK11 NRBP2 IZUMO4 TMUB2 TMC4 RNA5SP468 SIX5
CD248 GRIFIN OXLD1 SLC9A3-AS1 PAQR4 GNG7 PYDC1 MDGA1 MOB3A ASB16-AS1 AP1S1 VWA1 SRSF2 CELSR2 MIR6845 MOGAT3 QTGAL MIR4487 RARG CHPF2 NECAB3 MIR7975 CCDC137 HMGN4 AP1M1
ASIC4 LINC00895 KCNN1 MIR3189 FIZ1 ZNHIT2 ANKLE2 LINC00659 ZNF768 ARHGAP4 ZSWIM4 NAA10 GALE PTGER1 TTC16 TRIM17 MPND LINC00304 EGLN2 ENTREP3 HEXIM1 AURKAIP1 ZSWIM8 CCDC187 ABHD15-AS1
ACTL10 VASP TRAF4 GET4 PROCA1 SURF4 LINC01624 FAM120B STAP2 MELTF-AS1 NDUFS8 MAN1B1-DT FTL STKLD1 MAN1B1 LEFTY1 TEPSIN METTL23 JMJD6 ATP5ME PALM FOSL1 MIR941-5 NDUFAF8 TOP1MT
DENND4B MIR941-4 EPHX3 SLC39A3 DM1-AS EFEMP2 BCOR MIR7113 ZNF524 TNNI3 MBLAC1 ATG4D ICMT-DT MIR941-2 ICMT MATCAP1 PLIN5 MIR4691 C16orf86 MISP PRPSAP1 ZBTB22 MAD2L2 MIR181C PIP5K1C
MYL5 PLLP DRAXIN PALD1 KREMEN2 PLCH2 AIRIM CDCA8 PRM3 VWA7 LENG9 MIR181D C6orf47 RPS6KA4 IL11 OR1F1 ENKD1 MIR191 NDUFAF3 MIR425 MIR4309 RAD23A COX19 SPPL2B LSM7
DNAJC5 NAT16 LINC01556 REX1BD TAFA3 DALRD3 CSNK2B SLC30A2 OPLAH RN7SL549P PPP6R3 MALAT1 MIR199B MIR3154 ZFP41 FARSA-AS1 TAF6 CNPY4 KMT2B PUF60 BAX RAB26 ABHD14A MFAP2 ARRDC1-AS1
LFNG HES3 RNY1P9 EHMT1 GPANK1 CNKSR1 LTC4S PCOLCE BHLHE40-AS1 BHLHE40 SNORD36C CIBAR2 EEF1A2 NAALADL1 MRPL55 PYCARD RNU7-140P MIR1238 HINFP LINC00324 ITGB2 C6orf47-AS1 SOCS3 MIR4750 PCOLCE-AS1
RNU6-1223P PYGO2 ZNF777 GADD45GIP1 GRIN2D PRKACA EXOC3L4 SNORD36A HSD3B7 SF1 KDELR1 PLEKHJ1 SPACDR CRTC2 NSMF KCTD15 GIPC1 SRMS SUMO3 TCIRG1 VPS52 LRFN4 FTCD RPS18 C1orf35
MIR6515 SNORD36B CALR AURKB PPP1R35 ECH1 TJP3 ICAM1 CHCHD1 MIR4672 MIR4285 SF3B2 E4F1 LLGL2 PHLDA2 FNDC11 RPS21 FADS3 VPS11 MOSPD3 TGFB1I1 GARIN5B RENBP RALGDS SF3A2
CHAC1 IQCC MBOAT7 PYCARD-AS1 TSEN34 SH2B2 POLD2 NR4A2 TSEN54 SNORD24 C20orf144 GAL3ST3 RNA5SP244 FARSA TMEM190 NFKB2 SCARF1 MLXIPL ZC3H18 CHD4 SNORD37 PDGFA MIR6789 DAND5 LINC02323
TNNT1 RAB4B-EGLN2 CASKIN2 FAHD1 RAB4B BEST4 RNA5SP230 DCDC2B GPR3 SCX FTCD-AS1 SLC67A1-AS HAUS3 ZNF623 LAMA5 POLN PTGES2 PTGES2-DT HAGH MADCAM1 MIR3186 PBXIP1 TMEM201 TOR1B SLC67A1
RNU1-134P AKT1 ACE MHENCR HES7 SLC5A2 CDC42EP4 BICDL2 CCND1 MIR3687-2 RXRA LY6G5B INSIG1 RILP CPT1A FMC1-LUC7L2 KRI1 DAPK3 GMEB2 EXOC3-AS1 EXOC3 IGLV2-23 ZNF862 PICSAR ZG16
RPL7A RPL8 TTYH3 CCDC28B VAMP3 SIGIRR LRCH4 MED22 CELF5 MIR6737 PYGM H3-4 MIR7974 PSMC3IP MIR6850 MMP24OS CSTB EEF2 RINL MIEF1 MIR3648-2
